Organism: Homo sapiens
Source: miEAA, GO Annotations indirect mature

microRNAs (89):
- hsa-let-7a-5p
- hsa-miR-122-5p
- hsa-miR-124-3p
- hsa-miR-1250-3p
- hsa-miR-125b-5p
- hsa-miR-1262
- hsa-miR-1293
- hsa-miR-153-5p
- hsa-miR-15a-5p
- hsa-miR-15b-5p
- hsa-miR-16-5p
- hsa-miR-1909-3p
- hsa-miR-195-5p
- hsa-miR-214-3p
- hsa-miR-214-5p
- hsa-miR-27b-3p
- hsa-miR-2861
- hsa-miR-3151-5p
- hsa-miR-3165
- hsa-miR-3195
- hsa-miR-3619-5p
- hsa-miR-363-5p
- hsa-miR-3679-3p
- hsa-miR-423-3p
- hsa-miR-424-5p
- hsa-miR-4279
- hsa-miR-4438
- hsa-miR-4446-5p
- hsa-miR-4447
- hsa-miR-4472
- hsa-miR-4483
- hsa-miR-4659a-3p
- hsa-miR-4659b-3p
- hsa-miR-4691-5p
- hsa-miR-4701-3p
- hsa-miR-4716-3p
- hsa-miR-4723-5p
- hsa-miR-4731-5p
- hsa-miR-4766-5p
- hsa-miR-484
- hsa-miR-491-5p
- hsa-miR-497-5p
- hsa-miR-504-3p
- hsa-miR-548ac
- hsa-miR-548ae-3p
- hsa-miR-548ah-3p
- hsa-miR-548aj-3p
- hsa-miR-548am-3p
- hsa-miR-548aq-3p
- hsa-miR-548bb-3p
- hsa-miR-548d-3p
- hsa-miR-548h-3p
- hsa-miR-548j-3p
- hsa-miR-548x-3p
- hsa-miR-548z
- hsa-miR-5698
- hsa-miR-580-3p
- hsa-miR-615-5p
- hsa-miR-6510-5p
- hsa-miR-6722-3p
- hsa-miR-6735-3p
- hsa-miR-6736-5p
- hsa-miR-6741-5p
- hsa-miR-6742-5p
- hsa-miR-6745
- hsa-miR-6748-3p
- hsa-miR-6749-5p
- hsa-miR-6756-5p
- hsa-miR-6766-5p
- hsa-miR-6792-3p
- hsa-miR-6794-5p
- hsa-miR-6795-3p
- hsa-miR-6796-5p
- hsa-miR-6798-5p
- hsa-miR-6799-5p
- hsa-miR-6807-5p
- hsa-miR-6825-5p
- hsa-miR-6826-3p
- hsa-miR-6838-5p
- hsa-miR-6870-5p
- hsa-miR-6880-5p
- hsa-miR-6887-3p
- hsa-miR-7111-5p
- hsa-miR-7151-3p
- hsa-miR-7155-5p
- hsa-miR-761
- hsa-miR-7704
- hsa-miR-8071
- hsa-miR-942-5p

microRNA set: response to bile acid (GO:1903412)
